# regulation of ATP biosynthetic process

Organism: Gallus gallus
Source: Gene Ontology annotations
Aspect: biological process
Evidence codes: IEA electronic annotation

Any process that modulates the frequency, rate or extent of ATP biosynthetic process.

Genes annotated directly (1):
- PID1 (phosphotyrosine interaction domain containing 1): involved in, IEA

Further genes annotated to more specific terms (4):
- FAM173A (family with sequence similarity 173 member A)
- PARP1 (poly(ADP-ribose) polymerase 1)
- A0A3Q2U7S5
- ATPSCKMT (ATP synthase c subunit lysine N-methyltransferase)

Identifier: GO:2001169
Synonyms: regulation of ATP anabolism; regulation of ATP biosynthesis; regulation of ATP formation; regulation of ATP synthesis
Parent terms: is a regulation of purine nucleotide biosynthetic process; is a regulation of ATP metabolic process
Regulates: regulates ATP biosynthetic process
Child terms with annotated genes: regulation of mitochondrial ATP synthesis coupled proton transport (3); negative regulation of ATP biosynthetic process (2); positive regulation of ATP biosynthetic process (1)
